Set: PMC7924267-media-18.xlsx-up M1-feature
Species: Homo sapiens
Database: Enrichr library Rummagene signatures
Study: PMC7924267
Set type: gene sets mined from supplementary tables of open-access papers
Resource: https://rummagene.com/

Labelled up (1960):
AAK1, ABCA1, ABCC10, ABCC5, ABCD4, ABHD12, ABHD17C, ABHD18, ABHD3, ABHD6, ABI1, ABL1, ABL2, ABLIM3, ABR, ABTB2, ABTB3, ACAD10, ACAP2, ACBD6, ACE, ACIN1, ACOT9, ACSL1, ACSL3,
ACSL4, ACVR1, ADAM28, ADAM8, ADAM9, ADAMTS14, ADAMTS2, ADAP2, ADAR, ADARB1, ADCY7, ADGRE2, ADGRE5, ADPGK, AFF1, AFF4, AFMID, AGFG1, AGK, AGO2, AGO4, AGPAT3, AGPAT5, AGTPBP1, AHCYL2,
AIM2, AK4, AK4P3, AKAP10, AKAP13, AKAP7, ALCAM, ALG13, ALPK1, AMPD2, AMPD3, AMPH, AMZ1, ANAPC10, ANAPC4, ANKFY1, ANKH, ANKIB1, ANKRD10, ANKRD11, ANKRD12, ANKRD13A, ANKRD13D, ANKRD17, ANKRD22,
ANKRD37, ANKRD44, ANKS1A, ANKUB1, ANO6, ANTXR2, AOAH, AOPEP, AP1B1, AP1S2, AP2A2, AP2B1, AP3B1, APAF1, APBB3, APOL1, APOL2, APOL3, APOL4, APP, APPL2, ARAP2, ARB2A, AREG, ARFIP1,
ARHGAP12, ARHGAP15, ARHGAP18, ARHGAP20, ARHGAP21, ARHGAP22, ARHGAP24, ARHGAP25, ARHGAP26, ARHGAP31, ARHGAP4, ARHGEF10L, ARHGEF11, ARHGEF3, ARHGEF40, ARHGEF7, ARID1B, ARID2, ARID3A, ARID3B, ARID4B, ARID5A, ARID5B, ARIH1, ARL15,
ARL4C, ARL8B, ARMC2, ARMH3, ARMH4, ARNT, ARNT2, ARRB2, ARRDC3, ARSB, ARSG, ASAP1, ASCC3, ASH1L, ASIC2, ASPH, ASXL2, ATAD2B, ATE1, ATF3, ATF6, ATF7IP, ATG10, ATG16L1, ATG4C,
ATG5, ATG7, ATM, ATP10D, ATP11A, ATP11C, ATP13A2, ATP13A3, ATP1B3, ATP2A2, ATP6V0A1, ATP6V1C1, ATP6V1H, ATP8B1, ATP8B4, ATP9B, ATRN, ATRX, ATXN1, ATXN2, ATXN7, ATXN7L1, AUH, AVL9, AZI2,
AZIN1, B4GALT1, B4GALT5, BABAM2, BACH1, BANK1, BANP, BASP1, BAZ1A, BAZ2B, BBS9, BBX, BCAS2, BCAS3, BCAT1, BCL2, BCL2L11, BCL2L2, BEAN1, BIRC2, BIRC3, BIRC6, BLM, BLNK, BLTP2,
BLTP3A, BLZF1, BMAL1, BMAL2, BMP2K, BMPR2, BNC2, BNIP3L, BOD1L1, BORCS5, BRAF, BRCA2, BRWD1, BRWD3, BTBD7, BTBD9, BTG2, BTN2A1, BTN2A2, BTN2A3P, C1GALT1, C2CD5, C5AR1, C5AR2, C8G,
CAB39, CABIN1, CALCOCO2, CAMK1D, CAMK2G, CAMKMT, CAPN7, CAPS2, CAPZB, CARF, CARMIL1, CASC3, CASP4, CASP5, CASP9, CASS4, CBFA2T2, CBLN3, CC2D2B, CCDC134, CCDC149, CCDC170, CCDC200, CCDC38, CCDC50,
CCDC7, CCDC73, CCDC91, CCDC93, CCL8, CCNH, CCNY, CCSER2, CD163, CD209, CD2AP, CD300A, CD300E, CD38, CD44, CD47, CD53, CD69, CD72, CD80, CD84, CD86, CD93, CDC27, CDC42SE2,
CDC73, CDCP1, CDK11A, CDK11B, CDK19, CDK6, CDKAL1, CDKN1A, CDYL2, CEBPD, CELF2, CEMIP, CEMIP2, CENPC, CENPP, CEP135, CEP162, CEP170, CEP192, CEP68, CEP85L, CEPT1, CERK, CERS6, CFAP141,
CFH, CFLAR, CGAS, CHCHD3, CHD1, CHD6, CHKA, CHM, CHRFAM7A, CHRNA7, CHST11, CHST15, CHSY1, CIDEB, CIITA, CLASP1, CLASP2, CLASRP, CLCN5, CLCN6, CLEC10A, CLEC16A, CLEC1A, CLEC2D, CLEC4E,
CLEC7A, CLIP1, CLK1, CLOCK, CMIP, CMKLR1, CMPK2, CMTM4, CMTM7, CNEP1R1, CNGB1, CNOT1, CNOT2, CNOT4, CNTLN, CNTN5, CNTRL, COG5, COL23A1, COLGALT2, COMMD10, COP1, COPA, CPA6, CPEB2,
CPEB3, CPNE8, CPQ, CPT1A, CPVL, CR1, CR1L, CRADD, CREB5, CREBBP, CREBL2, CREBRF, CREG2, CREM, CRISPLD2, CRLF3, CRTC1, CRYBG3, CRYL1, CSF1R, CSF2RA, CSF2RB, CSGALNACT2, CSNK1A1, CTBP2,
CTDP1, CTIF, CTNNA1, CTNNBL1, CTNND1, CTSB, CTTNBP2NL, CUL1, CUL5, CUX1, CXCL1, CXCL2, CXCL3, CYB5D2, CYB5R4, CYFIP1, CYRIA, CYRIB, CYSLTR2, CYTH1, CYTH4, CYTIP, DAAM1, DAP3, DAPK1,
DCAF6, DCTN4, DDB2, DDIT4, DDX3X, DDX5, DDX60, DEF6, DELE1, DENND11, DENND1A, DENND1B, DENND3, DENND4A, DENND6A, DEPTOR, DERA, DEXI, DGKA, DGKD, DHRSX, DHX15, DHX34, DHX58, DIAPH2,
DICER1, DIO1, DIP2A, DIP2B, DISC1, DLEU7, DLG4, DMTF1, DMXL1, DMXL2, DNAAF9, DNAJB6, DNAJC1, DNAJC13, DNAJC5, DNAJC7, DNASE1, DNM2, DNMBP, DNMT1, DOC2A, DOCK1, DOCK10, DOCK2, DOCK4,
DOCK5, DOCK8, DPY19L3, DPYD, DRAM1, DRAM2, DRC2, DROSHA, DSE, DTNB, DTNBP1, DTWD1, DTX2, DUSP10, DUSP16, DUSP22, DYM, DYNC1H1, DYRK1A, DYSF, E2F3, EAF2, EBI3, ECM2, ECPAS,
EDARADD, EDEM1, EDEM3, EEF2K, EEIG2, EEPD1, EFCAB3, EFR3A, EHMT1, EIF2AK2, EIF2AK3, EIF2AK4, EIF4G3, ELAVL4, ELF1, ELF2, ELK3, ELL, ELL2, ELMO1, ELMO2, ELP3, ELP4, EMILIN2, EMSY,
ENGASE, ENPP2, ENTPD1, EPB41L3, EPC1, EPG5, EPHB2, EPS15, EPS8, EPSTI1, ERBIN, ERC1, ERCC6L2, EREG, ERI1, ERICH1, ERN1, ERO1B, ERP44, ERRFI1, ESR1, ESYT2, ETS2, ETV5, ETV6,
EVC2, EXOC1, EXOC2, EXOC3, EXOC4, EXOC6, EXOC7, EXT1, EYA3, EZR, F13A1, FAM110B, FAM120B, FAM124A, FAM135A, FAM13A, FAM13B, FAM161B, FAM168A, FAM193A, FAM20A, FAM217A, FAM219A, FAM53C, FAM91A1,
FANCL, FAR1, FAT2, FBH1, FBN2, FBXO11, FBXO33, FBXO34, FBXO39, FBXW11, FCGR2A, FCGR2B, FCGR2C, FCHO2, FCHSD2, FER, FES, FGD2, FGD3, FGD4, FGD6, FGGY, FGL2, FHAD1, FHIT,
FILIP1L, FKBP5, FLI1, FLOT1, FLRT2, FLVCR2, FMN1, FMNL1, FMNL2, FMNL3, FNBP1, FNDC3A, FNDC3B, FNIP2, FOSL2, FOXK2, FOXN3, FOXO3, FOXP1, FPR1, FPR2, FPR3, FRMD3, FRMD4B, FRYL,
FSIP1, FTO, FUS, FUT8, FXR1, FYB1, GAB2, GAB3, GAB4, GABARAPL1, GABARAPL3, GABBR1, GAK, GALC, GALK2, GALM, GALNT11, GALNT2, GAREM1, GAS6, GAS7, GASK1B, GBF1, GBP1, GBP2,
GBP3, GBP5, GCC2, GCH1, GCNT1, GCNT2, GCNT7, GDAP1, GDPD1, GGA1, GGCX, GHRL, GIGYF2, GIMAP8, GIT2, GK5, GLS, GLT1D1, GLUL, GNA12, GNA13, GNA15, GNAI3, GNAQ, GNB1,
GNB4, GNE, GNS, GOLGA4, GOLGB1, GOLM2, GON4L, GPAT4, GPATCH2L, GPATCH8, GPBP1, GPBP1L1, GPD2, GPR132, GPR137B, GPR155, GPR18, GPR183, GRAMD1A, GRAMD1B, GRAMD4, GRB10, GRB2, GRIK1, GRIN3B,
GRK5, GSAP, GSDMC, GSDMD, GSK3B, GSTCD, GTF2F2, GTPBP1, GZF1, H2AC4, H2AC8, HAAO, HAPLN3, HARS2, HAVCR1, HAVCR2, HBEGF, HBP1, HCLS1, HDAC4, HDAC8, HDX, HEATR3, HEATR6, HECA,
HECTD2, HECTD4, HEG1, HELB, HELZ, HELZ2, HERC1, HERC4, HERC6, HERPUD1, HERPUD2, HESX1, HGSNAT, HIF1A, HIP1, HIPK3, HIVEP2, HIVEP3, HMBOX1, HNRNPLL, HOOK2, HPS3, HPS5, HPSE, HRH1,
HRH2, HS2ST1, HS3ST1, HS3ST3B1, HS6ST1, HTR7, HTT, HUWE1, ICA1, IDO1, IER3, IFI44, IFI44L, IFIH1, IFNGR1, IFNGR2, IFRD1, IGF2BP2, IGF2R, IGHMBP2, IGLON5, IGSF21, IKBKB, IKBKE, IKZF1,
IL10, IL10RA, IL12RB1, IL13RA1, IL15, IL15RA, IL16, IL18, IL1R2, IL1RAP, IL1RN, IL21R, IL27, IL2RA, IL31RA, IL4R, IL6R, IL7, INKA2, INPP4A, INPP5A, INPP5D, INSIG1, INSIG2, INSYN2B,
INTS6L, INTS8, INTS9, INVS, IPMK, IPO11, IPPK, IQGAP2, IQSEC1, IRAG2, IRAK1, IRAK2, IRAK3, IRAK4, IRF2, IRF7, IRS2, ISG20, ITCH, ITFG1, ITGA9, ITGAM, ITGAV, ITPR1, ITPR2,
ITSN1, ITSN2, IVNS1ABP, JAG1, JAK1, JAK2, JAK3, JARID2, JAZF1, JDP2, JMJD1C, JMY, KANSL1, KANSL1L, KAT2B, KAT6A, KATNAL2, KATNBL1, KATNIP, KCNE1, KCNG2, KCNIP1, KCNJ2, KCNK13, KCNMA1,
KCNMB1, KCNQ1, KCTD20, KDM1B, KDM2A, KDM3B, KDM4B, KDM4C, KDM6A, KDM7A, KHDRBS2, KIAA1958, KIDINS220, KIF13A, KIF13B, KIF1B, KIFC3, KLF6, KLF7, KLHDC7B, KLHL2, KLHL5, KLHL6, KMO, KMT2A,
KMT2C, KMT2E, KREMEN1, KSR1, KYNU, L3MBTL4, LAIR1, LAIR2, LARP4, LARP4B, LAT2, LATS1, LATS2, LCOR, LCORL, LCP2, LDLRAD3, LDLRAD4, LEPR, LGALS8, LGMN, LHFPL2, LILRA1, LILRA2, LILRA3,
LILRA4, LILRA6, LILRB1, LILRB2, LILRB5, LIMD1, LIMK2, LIMS1, LITAF, LMBR1L, LMTK1, LONP2, LOXL3, LPAR6, LPCAT1, LPGAT1, LPIN1, LPP, LRCH1, LRCH3, LRMDA, LRP4, LRP5, LRRC27, LRRC37A,
LRRC37A2, LRRC37A3, LRRC37B, LRRC63, LRRK1, LRRK2, LRSAM1, LY86, LY96, LYN, LYPLA1, MACF1, MAD1L1, MAEA, MAF, MAFB, MAFG, MALT1, MAML2, MAML3, MAMLD1, MAN2A1, MANBA, MAP2K1, MAP2K5,
MAP3K1, MAP3K14, MAP3K2, MAP3K20, MAP3K3, MAP3K7CL, MAP3K8, MAP4K3, MAPK13, MAPKAP1, MAPRE2, MARCHF1, MARCHF6, MARK2, MARK3, MAT2A, MATCAP1, MAX, MB21D2, MBD1, MBD5, MBNL2, MBOAT7, MCL1, MCOLN1,
MCTP1, MCUB, MDC1, MDM2, ME1, MED13, MED13L, MED15, MEF2A, MEF2C, MEF2D, MEFV, MERTK, METRNL, METTL21A, METTL4, MFSD1, MGAT4A, MGAT5, MICAL2, MICU1, MICU2, MIER1, MIGA2, MILR1,
MIMS1, MIOS, MKLN1, MKNK1, MKRN3, MLKL, MLLT10, MLXIP, MMP19, MMP24, MNDA, MNT, MOB1B, MOB3A, MOB3B, MORC3, MOV10, MPHOSPH6, MPPE1, MPPED2, MPZL1, MRE11, MRPS31, MRTFA, MS4A4A,
MS4A4E, MS4A6A, MS4A6E, MSR1, MT1X, MT2A, MTCL2, MTFR1, MTHFR, MTM1, MTMR3, MTMR6, MTOR, MTSS1, MVB12B, MX1, MX2, MXD1, MYCBP2, MYO15B, MYO18A, MYO18B, MYO1E, MYO1F, MYO5A,
MYO7A, MYO9B, N4BP1, N4BP2L1, N4BP2L2, NAAA, NAB1, NABP1, NACC2, NADK2, NAIP, NAMPT, NAPA, NARS2, NASP, NAV1, NBAS, NBDY, NBEA, NBN, NCF4, NCKAP5L, NCOA1, NCOA2, NCOA3,
NCOR2, NDE1, NDEL1, NDFIP1, NDUFAF6, NECTIN2, NEDD4L, NEK3, NEK7, NETO2, NEU3, NEURL2, NF1, NFAM1, NFAT5, NFATC2, NFE2L2, NFIC, NFIL3, NFKB1, NFKB2, NFKBID, NGLY1, NHSL1, NIBAN2,
NIPBL, NISCH, NKAIN2, NKD1, NLK, NLRC4, NLRC5, NLRP3, NMRK1, NOD1, NOD2, NOL3, NOTCH2, NPAS3, NPHP4, NPL, NR2C2, NR3C1, NR4A2, NR4A3, NR6A1, NRDC, NRF1, NRP1, NRP2,
NSD1, NSF, NSL1, NSMCE2, NSUN3, NT5C2, NTPCR, NTSR1, NUAK2, NUP205, NUP98, OAS3, OAT, OGDH, OLFML2B, OR2AJ1, OR52K1, OR52K2, OSBPL3, OSBPL9, OSTF1, OTOF, OTULIN, OVOL2, P2RX7,
P2RY6, P4HA1, PACC1, PACS1, PACSIN2, PADI2, PAFAH1B1, PAK1, PALS1, PAN3, PANK2, PANX1, PAPOLG, PAPSS2, PAQR3, PARG, PARP11, PARP12, PARP14, PARP4, PARP8, PARP9, PARVB, PATL2, PAX8,
PCGF3, PCM1, PCMTD1, PCNX1, PCSK5, PDCD1LG2, PDE4A, PDE4B, PDE7A, PDE8A, PDGFC, PDPK1, PDPK2P, PDS5B, PDXDC1, PDXDC2P, PEAK1, PELI1, PER1, PES1, PFKFB3, PGAP1, PGS1, PHACTR1, PHACTR2,
PHACTR4, PHC2, PHC3, PHF20, PHF20L1, PHF21A, PHIP, PHKB, PHLDB3, PHLPP1, PHRF1, PHYKPL, PI4KA, PIAS1, PICALM, PIGF, PIK3AP1, PIK3C2G, PIK3C3, PIK3CA, PIK3IP1, PIK3R1, PIK3R5, PIK3R6, PIKFYVE,
PILRB, PIP4K2A, PIP4P2, PIP5K1A, PIP5K1C, PITPNA, PIWIL4, PKD1L3, PLA2G4A, PLA2G4C, PLA2G7, PLAU, PLAUR, PLB1, PLCL1, PLCL2, PLD1, PLEKHA2, PLEKHG2, PLEKHM1, PLEKHM2, PLEKHN1, PLEKHO1, PLSCR1, PLXDC2,
PLXNC1, PLXND1, PML, PMP22, PNISR, POLI, POLK, POLN, POLR3E, POT1, POU2F1, PPA2, PPARD, PPFIBP2, PPM1B, PPM1D, PPM1F, PPM1L, PPP1CB, PPP1R12A, PPP1R12B, PPP1R21, PPP1R3B, PPP2R2A, PPP2R5C,
PPP3CA, PPP4R1, PPP6R2, PPP6R3, PPWD1, PRDM1, PRDM4, PREX1, PRIM2, PRKAG2, PRKAR1A, PRKCA, PRKCB, PRKCE, PRKX, PRKY, PRLR, PRMT2, PRMT9, PRR16, PRR5L, PRRC2C, PSD3, PSMD1, PSMD5,
PSTPIP1, PSTPIP2, PTEN, PTGER2, PTGS1, PTK2B, PTPN1, PTPN2, PTPN7, PTPRA, PTPRC, PTPRE, PTPRJ, PUM1, PUM2, PXK, PXN, PYGL, PYHIN1, QKI, QTGAL, QTMAN, R3HDM2, RAB11FIP2, RAB12,
RAB1A, RAB20, RAB31, RAB35, RAB39A, RAB3A, RAB3GAP1, RAB3GAP2, RAB3IL1, RAB8B, RABGAP1, RABGAP1L, RAD51B, RAD52, RAD9A, RALA, RALGAPA1, RALGAPB, RALGPS2, RANBP2, RANBP3, RANBP9, RAP1A, RAP1GDS1, RAPGEF1,
RAPGEF2, RAPH1, RASA1, RASA2, RASA3, RASSF2, RASSF3, RASSF4, RB1, RBKS, RBM12B, RBM33, RBM39, RBM47, RBM6, RBMS1, RBPJ, RBSN, RCBTB2, RCHY1, RCN3, RCSD1, REL, RELB, RELCH,
RELL1, REPS2, RERE, RESF1, REV3L, RFTN1, RFX3, RGL1, RGMA, RGS1, RGS2, RHBDF2, RHEBL1, RHOBTB3, RHOH, RHOQ, RHOT1, RHOU, RHPN1, RIC1, RICTOR, RIGI, RILPL2, RIN2, RIPK2,
RLF, RMC1, RNASEH2B, RNF111, RNF114, RNF122, RNF13, RNF130, RNF135, RNF144B, RNF145, RNF149, RNF169, RNF19A, RNF19B, RNF213, RNF216, RNF217, RNF38, RNGTT, ROCK1, RPA2, RPS6KC1, RPTOR, RREB1,
RRM2B, RSAD2, RSF1, RSRC1, RTCB, RUBCN, RUBCNL, RUFY3, RUFY4, RUNX1, RUNX2, RXRA, RYBP, RYR1, S100PBP, S100Z, SAFB, SAMD4A, SAMD4B, SAMD9L, SAMSN1, SAMTOR, SAP130, SAP25, SAP30,
SASH1, SAT1, SATL1, SBF2, SBNO2, SCAF11, SCAF8, SCAPER, SCARF1, SCFD1, SCLT1, SCRG1, SCRN1, SCYL2, SDC2, SDC3, SDCCAG8, SDS, SEC14L1, SEC22A, SEC23IP, SEC24D, SEMA4A, SEMA4B, SEMA4D,
SENP5, SENP7, SEPTIN10, SEPTIN6, SERGEF, SERINC5, SERPINB9, SESN1, SESTD1, SETD2, SETX, SFMBT2, SFSWAP, SGMS1, SGPL1, SGTB, SH2B3, SH3BP5, SH3GL1, SH3KBP1, SH3PXD2B, SH3RF1, SH3TC1, SHOC1, SHOC2,
SHPRH, SIAH2, SIGLEC1, SIGLEC10, SIGLEC11, SIGLEC16, SIGLEC24P, SIGLECL1, SIK3, SIPA1L1, SIPA1L2, SIPA1L3, SIRAL2, SKAP2, SLA, SLAMF1, SLC10A7, SLC11A2, SLC12A7, SLC15A2, SLC16A10, SLC18B1, SLC1A3, SLC22A16, SLC22A4,
SLC23A2, SLC25A12, SLC25A25, SLC25A28, SLC25A30, SLC25A37, SLC2A13, SLC2A14, SLC2A3, SLC2A5, SLC2A9, SLC35D2, SLC35E4, SLC35F1, SLC36A1, SLC36A4, SLC37A1, SLC38A9, SLC39A11, SLC39A8, SLC41A2, SLC43A2, SLC44A1, SLC45A4, SLC49A4,
SLC4A7, SLC4A8, SLC66A2, SLC7A5, SLC8A1, SLC8B1, SLC9A9, SLC9B1, SLCO2B1, SLCO3A1, SLFN12, SLFN12L, SLIT1, SLX4, SLX4IP, SMAP1, SMAP2, SMARCA2, SMARCAL1, SMCHD1, SMIM3, SMIM35, SMS, SMURF2, SNAPC1,
SNCA, SND1, SNX1, SNX13, SNX14, SNX24, SNX29, SNX29P2, SNX30, SNX6, SNX8, SNX9, SOCS3, SORL1, SOS1, SP100, SP110, SP140, SP140L, SP3, SPATA1, SPATA25, SPATA9, SPATC1, SPATS2,
SPATS2L, SPEN, SPG11, SPIDR, SPIN1, SPPL2A, SPPL3, SPRED1, SPTLC2, SPTLC3, SRBD1, SRD5A1, SREBF1, SRGAP1, SRGAP2, SRGAP3, SRGN, SRSF12, SRSF7, SSBP2, SSBP3, SSH1, SSH2, SSTR2, ST3GAL1,
ST3GAL5, ST6GAL1, ST6GALNAC3, ST8SIA4, STAB1, STAG1, STAMBPL1, STARD13, STARD3, STARD8, STAT1, STAT2, STAT3, STAT4, STAT6, STK17B, STK24, STK3, STK32B, STK38L, STON2, STPG4, STRN3, STX12, STX2,
STX7, STX8, STXBP3, SUCLG2, SUCO, SUFU, SUGP2, SUMF1, SUSD6, SUZ12, SWAP70, SWT1, SYAP1, SYK, SYNE3, SYNJ1, SYT17, SYTL3, TAB2, TACC1, TAF1C, TAF3, TAFA2, TAGAP, TAMALIN,
TANGO2, TANK, TAOK3, TASL, TATDN3, TBC1D1, TBC1D14, TBC1D16, TBC1D17, TBC1D22A, TBC1D2B, TBC1D30, TBC1D5, TBC1D8, TBCD, TBCK, TBK1, TBL1XR1, TBX19, TBXAS1, TCAF2, TCAF2C, TCAIM, TCF12, TCF4,
TCF7L1, TCHP, TCN2, TCP11L1, TEC, TENT2, TENT4A, TENT4B, TENT5D, TEP1, TET2, TET3, TFCP2, TFDP1, TFDP3, TFEB, TFEC, TG, TGFBI, TGFBR2, TGIF1, THADA, THBS1, THEMIS2, THOC2,
THOC3, THRB, TLE3, TLE4, TLK2, TLN2, TLR1, TLR2, TLR5, TMC4, TMCC1, TMCC3, TMCO4, TMEM106A, TMEM117, TMEM131, TMEM135, TMEM144, TMEM150B, TMEM163, TMEM164, TMEM165, TMEM170B, TMEM176B, TMEM26,
TMEM268, TMEM39A, TMEM50B, TMEM51, TMEM65, TMEM87B, TMOD2, TMOD3, TNFAIP3, TNFAIP8, TNFRSF10A, TNFRSF10B, TNFRSF10C, TNFRSF10D, TNFRSF11A, TNFRSF1B, TNFRSF21, TNFSF13B, TNFSF8, TNIK, TNKS, TNPO3, TNRC18, TNRC6B, TNS1,
TNS3, TOM1, TOP1, TOP3B, TOR1B, TP53BP2, TPCN1, TPCN2, TPD52L2, TPK1, TPRG1, TPST1, TRA2A, TRA2B, TRAF3, TRAK1, TRANK1, TRAPPC10, TRAPPC12, TRAPPC8, TRAPPC9, TREML4, TRIM33, TRIM37, TRIM44,
TRIM56, TRIO, TRIP12, TRIP4, TRMT10B, TRPC4AP, TRPM2, TRPM3, TRPM7, TRPS1, TSHZ1, TSHZ3, TSKS, TTBK2, TTC17, TTC19, TTC7A, TTC7B, TTYH2, TTYH3, TUBGCP2, TUT7, TXLNB, TYMP, TYW1,
TYW1B, UBA6, UBAC1, UBAC2, UBAP1, UBASH3B, UBE2D3, UBE2E1, UBE2E2, UBE2O, UBE3A, UBE4B, UBR1, UBR5, UBXN2B, UMAD1, UNK, USHBP1, USP15, USP18, USP24, USP32, USP34, USP36, USP37,
USP4, USP41P, USP42, USP47, USP6, USP6NL, USP9X, USP9Y, UST, UTRN, UTY, UVRAG, VAMP7, VAV1, VAV2, VAV3, VCAN, VDR, VEGFA, VMO1, VMP1, VPS13B, VPS13C, VPS13D, VPS26A,
VPS26C, VPS35L, VPS37B, VPS41, VPS45, VPS50, VPS8, VPS9D1, VRK2, VSIR, VTI1A, WAC, WASF1, WASHC2A, WASHC2C, WASHC4, WBP1L, WDFY2, WDFY3, WDFY4, WDR11, WDR17, WDR37, WDR44, WDR59,
WDR7, WDR70, WIPF1, WIPI1, WNK1, WSB1, WTAP, WWOX, WWP1, WWP2, XAF1, XPA, XPC, XPNPEP1, XPO1, XPO6, XRCC4, XRN1, XRN2, XRRA1, XXYLT1, XYLT1, YBX3, YEATS2, YPEL2,
YTHDC2, YTHDF3, YY1AP1, ZBP1, ZBTB1, ZBTB14, ZBTB25, ZBTB46, ZC3H12D, ZC3H18, ZC3H3, ZC3HAV1, ZCCHC7, ZDHHC14, ZDHHC20, ZDHHC21, ZEB2, ZFAND3, ZFC3H1, ZFHX3, ZFP36L1, ZFP64, ZFYVE16, ZFYVE28, ZHX2,
ZKSCAN1, ZKSCAN7, ZMYM2, ZMYM4, ZMYND8, ZNF106, ZNF148, ZNF236, ZNF266, ZNF267, ZNF277, ZNF292, ZNF407, ZNF438, ZNF445, ZNF496, ZNF516, ZNF532, ZNF561, ZNF562, ZNF609, ZNF618, ZNF638, ZNF644, ZNF654,
ZNF710, ZNF846, ZNF852, ZNRF2, ZRSR2, ZRSR2P1, ZSWIM6, ZSWIM8, ZUP1, ZZEF1
